Organism: Macaca mulatta
Source: Gene Ontology annotations
Aspect: molecular function
Evidence codes: IEA electronic annotation

Genes annotated directly (1):
- EHMT2: enables, IEA

GO term: H1-4K26 methyltransferase activity
Catalysis of the reaction: S-adenosyl-L-methionine + histone H1-4 L-lysine (position 26) = S-adenosyl-L-homocysteine + histone H1-4 N6-methyl-L-lysine (position 26).
Identifier: GO:0140189
Parent terms: is a histone H1 methyltransferase activity
